# abolished double-stranded DNA bridging

Organism: Schizosaccharomyces pombe
Source: PomBase single-locus phenotype annotations

A molecular function phenotype in which DNA binding that bridges two double-stranded DNA regions does not occur, when a gene or the bound DNA sequence is mutated. The affected gene product may be encoded by the mutated gene, or by a different gene.

Genes whose perturbation gives this phenotype (1):
- ctp1 (CtIP family endonuclease): MBP-ctp1 (fusion_or_chimera, Not assayed or wild type, gel electrophoresis) PMID:30626735; ctp1-deltaN60 (partial_amino_acid_deletion, Not assayed or wild type, gel electrophoresis) PMID:30626735; ctp1-deltaN20,L51C (amino_acid_deletion_and_mutation, Not assayed or wild type, gel electrophoresis) PMID:30626735

Identifier: FYPO:0007362
Synonyms: abolished dsDNA bridging
Parent terms: is a abolished DNA binding
